Thyroid Gland Follicular Adenoma
Homo sapiens, DisGeNET, curated associations

UMLS: C0151468
Class: Neoplastic Process

Associated genes (35):
- TSHR (thyroid stimulating hormone receptor): score 0.60; CGI, CTD; 2 papers
- RET (ret proto-oncogene): score 0.37; CTD; 1 papers
- BRAF (B-Raf proto-oncogene, serine/threonine kinase): score 0.36; CTD; 6 papers
- PPARG (peroxisome proliferator activated receptor gamma): score 0.36; CTD; 1 papers
- SLC5A5 (solute carrier family 5 member 5): score 0.34; CTD; 2 papers
- TERT (telomerase reverse transcriptase): score 0.34; CTD; 1 papers
- PTGS2 (prostaglandin-endoperoxide synthase 2): score 0.33; CTD; 1 papers
- HRAS (HRas proto-oncogene, GTPase): score 0.32; CTD; 1 papers
- IL6 (interleukin 6): score 0.31; CTD; 1 papers
- TNF (tumor necrosis factor): score 0.31; CTD; 1 papers
- TP53 (tumor protein p53): score 0.31; CTD; 1 papers
- CCND1 (cyclin D1): score 0.30; CTD; 1 papers
- CSF2 (colony stimulating factor 2): score 0.30; CTD; 1 papers
- EPO (erythropoietin): score 0.30; CTD; 1 papers
- EPOR (erythropoietin receptor): score 0.30; CTD; 1 papers
- MSH6 (mutS homolog 6): score 0.30; CTD; 1 papers
- HIF1A (hypoxia inducible factor 1 subunit alpha): score 0.30; CTD; 1 papers
- HPGD (15-hydroxyprostaglandin dehydrogenase): score 0.30; CTD; 1 papers
- IFNA2 (interferon alpha 2): score 0.30; CTD; 1 papers
- IL1B (interleukin 1 beta): score 0.30; CTD; 1 papers
- CXCL8 (C-X-C motif chemokine ligand 8): score 0.30; CTD; 1 papers
- CXCL10 (C-X-C motif chemokine ligand 10): score 0.30; CTD; 1 papers
- KRAS (KRas proto-oncogene, GTPase): score 0.30; CTD; 1 papers
- PDGFA (platelet derived growth factor subunit A): score 0.30; CTD; 1 papers
- ENPP2 (ectonucleotide pyrophosphatase/phosphodiesterase 2): score 0.30; CTD; 1 papers
- RAP1GAP (RAP1 GTPase activating protein): score 0.30; CTD; 1 papers
- RXRA (retinoid X receptor alpha): score 0.30; CTD; 1 papers
- CCL2 (C-C motif chemokine ligand 2): score 0.30; CTD; 1 papers
- TPM3 (tropomyosin 3): score 0.30; CTD; 1 papers
- TPR (translocated promoter region, nuclear basket protein): score 0.30; CTD; 1 papers
- PRDM2 (PR/SET domain 2): score 0.30; CTD; 1 papers
- NCOA4 (nuclear receptor coactivator 4): score 0.30; CTD; 1 papers
- BRD4 (bromodomain containing 4): score 0.30; CTD; 1 papers
- PTGES2 (prostaglandin E synthase 2): score 0.30; CTD; 1 papers
- TCF7L1 (transcription factor 7 like 1): score 0.30; CTD; 1 papers
